# Sengers syndrome

Organism: Rattus norvegicus
Source: Alliance of Genome Resources disease annotations
Evidence codes: IEA electronic annotation

A mitochondrial DNA depletion syndrome that is characterized by congenital cataracts, hypertrophic cardiomyopathy, skeletal myopathy, exercise intolerance, and lactic acidosis, but normal mental development, and has material basis in autosomal recessive inheritance of homozygous or compound heterozygous mutation in the acylglycerol kinase gene on chromosome 7q34.

Associated genes (6):
- Agk (acylglycerol kinase): implicated via orthology, IEA based on AGK (Hsa)
- Slc25a31 (solute carrier family 25 member 31): implicated via orthology, IEA based on PET9 (Sce)
- Slc25a4 (solute carrier family 25 member 4): implicated via orthology, IEA based on PET9 (Sce)
- Slc25a5 (solute carrier family 25 member 5): implicated via orthology, IEA based on PET9 (Sce)
- Slc25a5-ps11 (solute carrier family 25 member 5, pseudogene 11): implicated via orthology, IEA based on PET9 (Sce)
- Slc25a5-ps9 (solute carrier family 25 member 5, pseudogene 9): implicated via orthology, IEA based on PET9 (Sce)

Identifier: DOID:0080132
Synonyms: cataract and cardiomyopathy; mitochondrial DNA depletion syndrome 10; mitochondrial DNA depletion syndrome 10 (cardiomyopathic type); MTDPS10
Parent terms: is a cardiomyopathy; is a autosomal recessive disease; is a mitochondrial DNA depletion syndrome; is a cataract
